# positive regulation of epidermis development

Organism: Canis lupus familiaris
Source: Gene Ontology annotations
Aspect: biological process
Evidence codes: IEA electronic annotation; ISS sequence or structural similarity

Any process that activates or increases the frequency, rate or extent of epidermis development.

Genes annotated directly (3):
- TMEM79 (transmembrane protein 79): involved in, IEA
- KRT2 (keratin 2): involved in, ISS
- KRT10 (keratin 10): involved in, ISS

Further genes annotated to more specific terms (17):
TRIM16, BMP4, DSP, MED1, VDR, KDF1, NUMA1, SFRP4, DSG1, SULT2B1, ZBED2, PKP1, MACROH2A2, PRKCH, MACROH2A1, COPS3, CYP27B1

Identifier: GO:0045684
Synonyms: positive regulation of epidermal development; up regulation of epidermis development; up-regulation of epidermis development; upregulation of epidermis development
Parent terms: is a regulation of epidermis development; is a positive regulation of developmental process
Regulates: positively regulates epidermis development
Child terms with annotated genes: positive regulation of epidermal cell differentiation (17)
